Organism: Macaca mulatta
Source: Gene Ontology annotations
Aspect: molecular function
Evidence codes: IEA electronic annotation

Genes annotated directly (2):
- TOM1 (target of myb1 membrane trafficking protein): enables, IEA
- LMTK2 (lemur tyrosine kinase 2): enables, IEA

Further genes annotated to more specific terms (1):
- IQGAP3 (IQ motif containing GTPase activating protein 3)

GO term: myosin VI binding
Binding to a class VI myosin. The myosin VI heavy chain has a single IQ motif in the neck and a tail region with a coiled coil domain followed by a unique globular domain, a unique insertion that enables myosin VI to move towards the pointed or minus end of actin filaments.
Identifier: GO:0070853
Parent terms: is a myosin binding
Child terms with annotated genes: myosin VI light chain binding (1)
